Organism: Homo sapiens
Source: Enrichr library lncHUB lncRNA Co-Expression
Set type: genes whose expression correlates most with the named gene across public RNA-seq samples
Resource: https://amp.pharm.mssm.edu/lnchub/

Genes (100):
- GOLGA6C (golgin A6 family member C)
- SHOX (SHOX homeobox)
- FBXO33 (F-box protein 33)
- DEFB105A (defensin beta 105A)
- DEFB118 (defensin beta 118)
- STPG2 (sperm tail PG-rich repeat containing 2)
- ZNF843 (zinc finger protein 843)
- GTF2IRD2 (GTF2I repeat domain containing 2)
- USP51 (ubiquitin specific peptidase 51)
- CRX (cone-rod homeobox)
- SPATA3 (spermatogenesis associated 3)
- OR10K1 (olfactory receptor family 10 subfamily K member 1)
- RSPH6A (radial spoke head 6 homolog A)
- IRF2BPL (interferon regulatory factor 2 binding protein like)
- SEC14L3 (SEC14 like lipid binding 3)
- TMEM225 (transmembrane protein 225)
- OR5C1 (olfactory receptor family 5 subfamily C member 1)
- C10orf143 (chromosome 10 open reading frame 143)
- PROP1 (PROP paired-like homeobox 1)
- TCEA2 (transcription elongation factor A2)
- ZNF442 (zinc finger protein 442)
- MIP (major intrinsic protein of lens fiber)
- LRRC74B (leucine rich repeat containing 74B)
- GOLGA6B (golgin A6 family member B)
- MAP3K12 (mitogen-activated protein kinase kinase kinase 12)
- OR5W2 (olfactory receptor family 5 subfamily W member 2)
- CCDC27 (coiled-coil domain containing 27)
- OR4K2 (olfactory receptor family 4 subfamily K member 2)
- SLC27A1 (solute carrier family 27 member 1)
- RAMP2 (receptor activity modifying protein 2)
- NEK5 (NIMA related kinase 5)
- C20orf203 (chromosome 20 open reading frame 203)
- TTC28 (tetratricopeptide repeat domain 28)
- MSANTD1 (Myb/SANT DNA binding domain containing 1)
- GALNTL5 (polypeptide N-acetylgalactosaminyltransferase like 5)
- OR9Q1 (olfactory receptor family 9 subfamily Q member 1)
- DAND5 (DAN domain BMP antagonist family member 5)
- GSTT4 (glutathione S-transferase theta 4)
- TAAR5 (trace amine associated receptor 5)
- SPATA4 (spermatogenesis associated 4)
- PCDHB1 (protocadherin beta 1)
- EXD1 (exonuclease 3'-5' domain containing 1)
- GTF2IRD2B (GTF2I repeat domain containing 2B)
- GLT6D1 (glycosyltransferase 6 domain containing 1)
- ZIM3 (zinc finger imprinted 3)
- CST8 (cystatin 8)
- OR10K2 (olfactory receptor family 10 subfamily K member 2)
- DAOA (D-amino acid oxidase activator)
- INO80B-WBP1 (INO80B-WBP1 readthrough (NMD candidate))
- CBY3 (chibby family member 3)
- DNAJC4 (DnaJ heat shock protein family (Hsp40) member C4)
- ASB18 (ankyrin repeat and SOCS box containing 18)
- LYPD4 (LY6/PLAUR domain containing 4)
- GOLGA6L2 (golgin A6 family like 2)
- GOLGA8G (golgin A8 family member G)
- DUSP19 (dual specificity phosphatase 19)
- CBLL2 (Cbl proto-oncogene like 2)
- SLC19A4P (solute carrier family 19 member 4, pseudogene)
- OR2B3 (olfactory receptor family 2 subfamily B member 3)
- EVA1B (eva-1 homolog B)
- NFILZ (NFIL3 like basic leucine zipper)
- NCR1 (natural cytotoxicity triggering receptor 1)
- SLC35G5 (solute carrier family 35 member G5)
- CD160 (CD160 molecule)
- SLC35G4 (solute carrier family 35 member G4)
- CATSPER4 (cation channel sperm associated 4)
- C10orf67 (chromosome 10 open reading frame 67)
- TRIM75 (tripartite motif containing 75)
- SKIDA1 (SKI/DACH domain containing 1)
- FGF23 (fibroblast growth factor 23)
- PPP5D1P (PPP5 tetratricopeptide repeat domain containing 1, pseudogene)
- TEX54 (testis expressed 54)
- ZNF362 (zinc finger protein 362)
- GOLGA8F (golgin A8 family member F)
- TNS2 (tensin 2)
- SPAM1 (sperm adhesion molecule 1)
- SLC35G3 (solute carrier family 35 member G3)
- DEPDC4 (DEP domain containing 4)
- OR6S1 (olfactory receptor family 6 subfamily S member 1)
- FAM221B (family with sequence similarity 221 member B)
- GOLGA6D (golgin A6 family member D)
- KIR3DX1 (killer cell immunoglobulin like receptor, three Ig domains X1 (pseudogene))
- DKKL1 (dickkopf like acrosomal protein 1)
- OR5A1 (olfactory receptor family 5 subfamily A member 1)
- GJD4 (gap junction protein delta 4)
- NFIC (nuclear factor I C)
- FUZ (fuzzy planar cell polarity protein)
- CYLC2 (cylicin 2)
- EBF1 (EBF transcription factor 1)
- MORN1 (MORN repeat containing 1)
- USHBP1 (USH1 protein network component harmonin binding protein 1)
- OR2AT4 (olfactory receptor family 2 subfamily AT member 4)
- GOLGA6A (golgin A6 family member A)
- SIAH3 (siah E3 ubiquitin protein ligase family member 3)
- GVQW3 (GVQW motif containing 3)
- TMEM271 (transmembrane protein 271)
- AP4S1 (adaptor related protein complex 4 subunit sigma 1)
- OR5AP2 (olfactory receptor family 5 subfamily AP member 2)
- PLEKHA3 (pleckstrin homology domain containing A3)
- PRSS37 (serine protease 37)

Gene set: LINC02288
